# MP:0005617 increased susceptibility to type IV hypersensitivity reaction

Organism: Mus musculus
Source: Enrichr library MGI Mammalian Phenotype 2017
Set type: genes associated with a phenotype

Genes (20):
- Fbn1 (fibrillin 1)
- Flg (filaggrin)
- Sstr4 (somatostatin receptor 4)
- Ccr1 (C-C motif chemokine receptor 1)
- Ccr5 (C-C motif chemokine receptor 5)
- Il27 (interleukin 27)
- Ifng (interferon gamma)
- Foxp3 (forkhead box P3)
- Lgals2 (lectin, galactose-binding, soluble 2)
- Trpm7 (transient receptor potential cation channel, subfamily M, member 7)
- Nlrp3 (NLR family, pyrin domain containing 3)
- Mmp9 (matrix metallopeptidase 9)
- Mir21a (microRNA 21a)
- Gpa33 (glycoprotein A33 transmembrane)
- F11r (F11 receptor)
- Pla2g2d (phospholipase A2, group IID)
- Tsc22d3 (TSC22 domain family, member 3)
- Vipr2 (vasoactive intestinal peptide receptor 2)
- Tcrd (T cell receptor delta chain)
- Eif2ak2 (eukaryotic translation initiation factor 2-alpha kinase 2)
